# GW282974X

Organism: Homo sapiens
Source: DGIdb

Targets (8):
- CYP1A2 (cytochrome P450 family 1 subfamily A member 2): DTC
- CYP2C9 (cytochrome P450 family 2 subfamily C member 9): DTC
- CYP3A4 (cytochrome P450 family 3 subfamily A member 4): DTC
- GMNN (geminin DNA replication inhibitor): DTC
- HPGD (15-hydroxyprostaglandin dehydrogenase): DTC
- MAPK1 (mitogen-activated protein kinase 1): DTC
- MAPT (microtubule associated protein tau): DTC
- YES1 (YES proto-oncogene 1, Src family tyrosine kinase): DTC
